Organism: Homo sapiens
Source: Enrichr library PFOCR Pathways 2023
Set type: genes read from a pathway figure of a published paper
Resource: https://pfocr.wikipathways.org/

Genes (10):
AIP, ALAD, ALAS1, ALAS2, CPOX, FECH, HMBS, PPOX, UROD, UROS

Gene list: PMC7279006 F1
Study: PMC7279006
